# pre-mRNA branch point binding

Organism: Drosophila melanogaster
Source: Gene Ontology annotations
Aspect: molecular function
Evidence codes: IEA electronic annotation

Binding to a pre-mRNA branch point sequence, located upstream of the 3' splice site.

Genes annotated directly: enables, IEA (8):
SF1, snRNA:U12, snRNA:U2:14B, snRNA:U2:34ABa, snRNA:U2:34ABb, snRNA:U2:34ABc, snRNA:U2:38ABa, snRNA:U2:38ABb

Identifier: GO:0045131
Parent terms: is a pre-mRNA binding
